Phenotype: nutrient uptake: decreased (glucose)
Species: Saccharomyces cerevisiae S288C
Database: Saccharomyces Genome Database phenotype annotations
Parent terms: is a nutrient uptake: decreased

Genes whose perturbation gives this phenotype (1):
- SEC17 (alpha-soluble NSF attachment protein SEC17): conditional, classical genetics, low glucose (0.05%) | elevated temperature (37°C), uptake decreased under derepressing conditions PMID:3286616
